GO term: histone H3K9 acetyltransferase activity
Species: Mus musculus
Database: Gene Ontology annotations
Description: Catalysis of the reaction: acetyl-CoA + histone H3 L-lysine (position 9) = CoA + histone H3 N6-acetyl-L-lysine (position 9).
Identifier: GO:0043992
Synonyms: histone acetylase activity (H3-K9 specific); histone acetyltransferase activity (H3-K9 specific); histone H3-K9 acetyltransferase activity; histone lysine N-acetyltransferase activity (H3-K9 specific)
Parent terms: is a histone H3 acetyltransferase activity
Aspect: molecular function
Evidence codes: IDA direct assay; IEA electronic annotation; IGI genetic interaction; IMP mutant phenotype; ISO sequence orthology; ISS sequence or structural similarity

Genes annotated directly (3):
- Kat2b (K(lysine) acetyltransferase 2B): enables, IGI with Crtc2 PMID:24051374; ISS; IEA; ISO
- Kat6a (K(lysine) acetyltransferase 6A): enables, IMP PMID:22921202
- Kat2a (K(lysine) acetyltransferase 2A): enables, IDA PMID:17325035; IDA PMID:28424240; IEA; ISO
